HPV E5 Regulates EDNRA and EGFR Signaling Pathway in Keratinocytes
Homo sapiens, Enrichr library Elsevier Pathway Collection

Set type: genes taking part in a curated pathway
Resource: http://www.transgene.ru/disease-pathways/

Genes (53):
- RASGRF1 (Ras protein specific guanine nucleotide releasing factor 1)
- MAPK1 (mitogen-activated protein kinase 1)
- CALML5 (calmodulin like 5)
- MAPK3 (mitogen-activated protein kinase 3)
- HIF1A (hypoxia inducible factor 1 subunit alpha)
- CDKN1A (cyclin dependent kinase inhibitor 1A)
- FOS (Fos proto-oncogene, AP-1 transcription factor subunit)
- PTGS2 (prostaglandin-endoperoxide synthase 2)
- MAPK8 (mitogen-activated protein kinase 8)
- ATP6V0C (ATPase H+ transporting V0 subunit c)
- GNAS (GNAS complex locus)
- MAP3K1 (mitogen-activated protein kinase kinase kinase 1)
- JUN (Jun proto-oncogene, AP-1 transcription factor subunit)
- EDNRA (endothelin receptor type A)
- MAP2K7 (mitogen-activated protein kinase kinase 7)
- RPS6KA5 (ribosomal protein S6 kinase A5)
- ITPR1 (inositol 1,4,5-trisphosphate receptor type 1)
- ABCC1 (ATP binding cassette subfamily C member 1 (ABCC1 blood group))
- MAPKAPK3 (MAPK activated protein kinase 3)
- MAPKAPK2 (MAPK activated protein kinase 2)
- CREB1 (cAMP responsive element binding protein 1)
- MAPK14 (mitogen-activated protein kinase 14)
- EGFR (epidermal growth factor receptor)
- RASGRP1 (RAS guanyl releasing protein 1)
- VEGFA (vascular endothelial growth factor A)
- GJA1 (gap junction protein alpha 1)
- GAB1 (GRB2 associated binding protein 1)
- PTK2 (protein tyrosine kinase 2)
- CASP7 (caspase 7)
- MAP2K6 (mitogen-activated protein kinase kinase 6)
- SRC (SRC proto-oncogene, non-receptor tyrosine kinase)
- BAX (BCL2 associated X, apoptosis regulator)
- MYC (MYC proto-oncogene, bHLH transcription factor)
- IPO5 (importin 5)
- AKT1 (AKT serine/threonine kinase 1)
- BCL2 (BCL2 apoptosis regulator)
- MAP2K3 (mitogen-activated protein kinase kinase 3)
- RAF1 (Raf-1 proto-oncogene, serine/threonine kinase)
- MAPK10 (mitogen-activated protein kinase 10)
- EGF (epidermal growth factor)
- MAPK9 (mitogen-activated protein kinase 9)
- CDKN1B (cyclin dependent kinase inhibitor 1B)
- PLCG1 (phospholipase C gamma 1)
- HPV16-E5
- PTK2B (protein tyrosine kinase 2 beta)
- MTOR (mechanistic target of rapamycin kinase)
- PTGER4 (prostaglandin E receptor 4)
- PDPK1 (3-phosphoinositide dependent protein kinase 1)
- MAP2K4 (mitogen-activated protein kinase kinase 4)
- CASP3 (caspase 3)
- MAP2K1 (mitogen-activated protein kinase kinase 1)
- MAP2K2 (mitogen-activated protein kinase kinase 2)
- PLA2G4A (phospholipase A2 group IVA)
